regulation of macrophage inflammatory protein 1 alpha production
Homo sapiens, miEAA, miRPathDB GO Biological process mature

microRNAs (1):
hsa-miR-6731-3p
